Gene set: pgrmc1
Species: Homo sapiens
Database: Harmonizome dataset GeneRIF Biological Term Annotations
Description: progesterone receptor membrane component 1. This gene encodes a putative membrane-associated progesterone steroid receptor. The protein is expressed predominantly in the liver and kidney. [provided by RefSeq, Mar 2010] (NCBI Entrez Gene Database, 10857)
Set type: biological term
Association: gene-biological term associations from literature-supported statements describing functions of genes
Measurement: association by literature curation

Genes (14):
- CYP19A1 (cytochrome P450 family 19 subfamily A member 1)
- FDFT1 (farnesyl-diphosphate farnesyltransferase 1)
- PGR (progesterone receptor)
- MIR98 (microRNA 98)
- PGRMC2 (progesterone receptor membrane component 2)
- MIR181A1 (microRNA 181a-1)
- EGFR (epidermal growth factor receptor)
- MIRLET7A1 (microRNA let-7a-1)
- DDX3X (DEAD-box helicase 3 X-linked)
- SERBP1 (SERPINE1 mRNA binding protein 1)
- PGRMC1 (progesterone receptor membrane component 1)
- MMP9 (matrix metallopeptidase 9)
- ABHD5 (abhydrolase domain containing 5, lysophosphatidic acid acyltransferase)
- TIMP3 (TIMP metallopeptidase inhibitor 3)
